CDK3 (cyclin dependent kinase 3)
Homo sapiens, KEA3, HIPPIE library

Content: binding partners from HIPPIE

Interacting proteins (55):
CDK1, HEXIM1, SKP2, HSP90AA1, E2F1, STK4, COPS5, CUL1, FKBP5, CDK5, SNIP1, CDKN1B, ANG, CABLES2, HSP90AB1, CDKN3, CCNE1, APP, CDKN1A, CCNE2, CDC37, PPARA, HSPA4, CDK5R1, STK3,
CDC25B, CCNB1, CABLES1, AKT2, LARP7, STIP1, B3GNT2, E2F2, CDT1, CCNC, COPS6, SKP1, CDK3, CDKN1C, GMNN, NEDD4L, TFDP1, CDC25A, ARRB2, SNW1, E2F3, CKS1B, CCNA2, HSPA8, EEF1A2,
CKS2, EIF2AK2, RB1, IGF1R, CDK2
